Gene list: Gout
Species: Homo sapiens
Database: Enrichr library MAGMA Drugs and Diseases
Set type: genes mapped to variants associated with a trait
Resource: https://github.com/nybell/drugsets/tree/main/DATA/GENESETS

Genes (27):
- ABCG2 (ATP binding cassette subfamily G member 2 (JR blood group))
- AOX1 (aldehyde oxidase 1)
- CYP1A2 (cytochrome P450 family 1 subfamily A member 2)
- CYP2C19 (cytochrome P450 family 2 subfamily C member 19)
- CYP2C9 (cytochrome P450 family 2 subfamily C member 9)
- CYP2D6 (cytochrome P450 family 2 subfamily D member 6 (gene/pseudogene))
- CYP3A4 (cytochrome P450 family 3 subfamily A member 4)
- GREM2 (gremlin 2, DAN family BMP antagonist)
- MYT1L (myelin transcription factor 1 like)
- NOTCH4 (notch receptor 4)
- NTNG1 (netrin G1)
- PKD2 (polycystin 2, transient receptor potential cation channel)
- POU5F1 (POU class 5 homeobox 1)
- PSORS1C1 (psoriasis susceptibility 1 candidate 1)
- TBL1XR1 (TBL1X/Y related 1)
- TRIB2 (tribbles pseudokinase 2)
- TSHZ2 (teashirt zinc finger homeobox 2)
- UGT1A1 (UDP glucuronosyltransferase family 1 member A1)
- UGT1A10 (UDP glucuronosyltransferase family 1 member A10)
- UGT1A3 (UDP glucuronosyltransferase family 1 member A3)
- UGT1A4 (UDP glucuronosyltransferase family 1 member A4)
- UGT1A5 (UDP glucuronosyltransferase family 1 member A5)
- UGT1A6 (UDP glucuronosyltransferase family 1 member A6)
- UGT1A7 (UDP glucuronosyltransferase family 1 member A7)
- UGT1A8 (UDP glucuronosyltransferase family 1 member A8)
- UGT1A9 (UDP glucuronosyltransferase family 1 member A9)
- XDH (xanthine dehydrogenase)
